Oreochromis niloticus: curated Gene Ontology annotations
Source: UniProt-GOA
Evidence codes: IDA direct assay; IMP mutant phenotype; ISS sequence or structural similarity

G protein-coupled acetylcholine receptor signaling pathway (biological process, GO:0007213)
- gna11b (Guanine nucleotide-binding protein subunit alpha): involved in, ISS (occurs in pinealocyte)

cytoplasmic translation (biological process, GO:0002181)
- rpl18 (Large ribosomal subunit protein eL18): involved in, ISS

defense response to Gram-positive bacterium (biological process, GO:0050830)
- I3KZV4 (Histone H2A): involved in, ISS

entrainment of circadian clock (biological process, GO:0009649)
- gna11b: involved in, ISS (occurs in pinealocyte)

innate immune response (biological process, GO:0045087)
- I3KZV4: involved in, ISS

mRNA stabilization (biological process, GO:0048255)
- VIP (Glucagon / GIP / secretin / VIP family domain-containing protein): involved in, ISS
- vip (Glucagon / GIP / secretin / VIP family domain-containing protein): involved in, ISS

mesenchyme migration (biological process, GO:0090131)
- ACTA1 (Actin alpha 1, skeletal muscle): involved in, ISS

negative regulation of Wnt signaling pathway (biological process, GO:0030178)
- gnb2l1 (Small ribosomal subunit protein RACK1): involved in, ISS

phototransduction, visible light (biological process, GO:0007603)
- gna11b: involved in, ISS (occurs in pinealocyte)

positive regulation of gastrulation (biological process, GO:2000543)
- gnb2l1: involved in, ISS

positive regulation of gene expression (biological process, GO:0010628)
- ACTA1: involved in, ISS (has input UniProtKB:E1C3A6)

prolactin secretion (biological process, GO:0070459)
- VIP: involved in, ISS
- vip: involved in, ISS

regulation of cell division (biological process, GO:0051302)
- gnb2l1: involved in, ISS

regulation of establishment of cell polarity (biological process, GO:2000114)
- gnb2l1: involved in, ISS

regulation of protein localization (biological process, GO:0032880)
- gnb2l1: involved in, ISS

response to antibiotic (biological process, GO:0046677)
- hsp90aa1.1 (Histidine kinase/HSP90-like ATPase domain-containing protein): involved in, ISS

response to cold (biological process, GO:0009409)
- hsp90aa1.1: involved in, ISS

response to estrogen (biological process, GO:0043627)
- hsp90ab1 (Histidine kinase/HSP90-like ATPase domain-containing protein): involved in, ISS (occurs in liver)

response to heat (biological process, GO:0009408)
- hsp90aa1.1: involved in, ISS

response to light stimulus (biological process, GO:0009416)
- gnat1 (Guanine nucleotide binding protein (G protein), alpha transducing activity polypeptide 1): involved in, ISS (part of pinealocyte; part of pineal body)

sarcomere organization (biological process, GO:0045214)
- actn1 (Actinin, alpha 1): involved in, ISS (occurs in skeletal muscle myoblast)

skeletal muscle fiber development (biological process, GO:0048741)
- actn1: involved in, ISS (occurs in skeletal muscle myoblast)

skeletal muscle satellite cell migration (biological process, GO:1902766)
- LOC100696538 (Ras homolog gene family, member Ac): involved in, ISS
- LOC100693083 (Ras homolog family member C): involved in, ISS
- rhoca (Ras homolog family member C): involved in, ISS
- LOC100710477 (Ras homolog gene family, member Ab): involved in, ISS

wound healing, spreading of cells (biological process, GO:0044319)
- LOC100696538: involved in, ISS
- LOC100693083: involved in, ISS
- rhoca: involved in, ISS
- LOC100710477: involved in, ISS

apical plasma membrane (cellular component, GO:0016324)
- ATP6V1A (H(+)-transporting two-sector ATPase): located in, ISS

bicellular tight junction (cellular component, GO:0005923)
- actn1: located in, ISS

cell body (cellular component, GO:0044297)
- ACTA1: located in, ISS (part of mesenchymal stem cell)

cell leading edge (cellular component, GO:0031252)
- actn1: located in, ISS

cytoplasm (cellular component, GO:0005737)
- gnb2l1: located in, ISS
- rpl18: located in, ISS
- hsp90aa1.1: located in, ISS
- KRAS (GTPase KRas): located in, ISS
- ACTA1: located in, ISS (part of mesenchymal stem cell)
- hsp90ab1: located in, ISS (part of liver)
- cse1l (Exportin-2): located in, ISS
- eif2s1b (Eukaryotic translation initiation factor 2 subunit 1): located in, ISS

cytoskeleton (cellular component, GO:0005856)
- actb2 (Beta-actin): located in, ISS

cytosolic large ribosomal subunit (cellular component, GO:0022625)
- rpl18: part of, ISS

dense body (cellular component, GO:0097433)
- actn1: located in, ISS
- actb2: located in, ISS

extracellular region (cellular component, GO:0005576)
- I3KZV4: located in, ISS

filopodium (cellular component, GO:0030175)
- ACTA1: located in, ISS (part of mesenchymal stem cell)

focal adhesion (cellular component, GO:0005925)
- actn1: located in, ISS
- actb2: located in, ISS

inner dense plaque of desmosome (cellular component, GO:0090637)
- actn1: located in, ISS

lamellipodium (cellular component, GO:0030027)
- actn1: located in, ISS
- ACTA1: located in, ISS (part of mesenchymal stem cell)

lateral plasma membrane (cellular component, GO:0016328)
- actn1: located in, ISS

membrane (cellular component, GO:0016020)
- gnat1: located in, ISS (part of pinealocyte; part of pineal body)
- gna11b: located in, ISS (part of retina; part of pineal body)

nucleus (cellular component, GO:0005634)
- esr1 (Estrogen receptor): located in, ISS
- hsp90aa1.1: located in, ISS
- hsp90ab1: located in, ISS (part of liver)
- cse1l: located in, ISS

outer dense plaque of desmosome (cellular component, GO:0090636)
- actn1: located in, ISS

photoreceptor outer segment (cellular component, GO:0001750)
- gna11b: located in, ISS (part of retina)

plasma membrane (cellular component, GO:0005886)
- actb2: located in, ISS
- KRAS: located in, ISS

rough endoplasmic reticulum (cellular component, GO:0005791)
- rpl18: located in, ISS

sarcolemma (cellular component, GO:0042383)
- actn1: located in, ISS

smooth muscle dense body (cellular component, GO:0030486)
- actn1: located in, ISS

stress fiber (cellular component, GO:0001725)
- actn1: located in, ISS

terminal web (cellular component, GO:1990357)
- actn1: located in, ISS

zonula adherens (cellular component, GO:0005915)
- actn1: located in, ISS

ATP binding (molecular function, GO:0005524)
- tilDmc1 (Meiotic recombination protein DMC1/LIM15 homolog): enables, ISS

DNA strand exchange activity (molecular function, GO:0000150)
- tilDmc1: enables, ISS

L-histidine N-acetyltransferase activity (molecular function, GO:0047981)
- hisat (Histidine N-acetyltransferase): enables, IDA PMID:24121108

alpha-actinin binding (molecular function, GO:0051393)
- actn1: enables, ISS

calcium ion binding (molecular function, GO:0005509)
- tnnc1a (Troponin C, slow skeletal and cardiac muscles): enables, ISS
- efhd2 (Troponin C, slow skeletal and cardiac muscles): enables, ISS

double-stranded DNA binding (molecular function, GO:0003690)
- tilDmc1: enables, ISS

growth hormone receptor binding (molecular function, GO:0005131)
- gh (Somatotropin): enables, IMP PMID:10434933; enables, IMP PMID:9475405
- GH (Somatotropin): enables, IMP PMID:10434933; enables, IMP PMID:9475405

membrane destabilizing activity (molecular function, GO:0140912)
- I3KZV4: enables, ISS

protein homodimerization activity (molecular function, GO:0042803)
- actn1: enables, ISS

single-stranded DNA binding (molecular function, GO:0003697)
- tilDmc1: enables, ISS

steroid binding (molecular function, GO:0005496)
- esr2 (Estrogen receptor beta): enables, ISS

superoxide-generating NAD(P)H oxidase activity (molecular function, GO:0016175)
- LOC100705711 (NADPH oxidase 2): enables, ISS

transcription corepressor activity (molecular function, GO:0003714)
- hdac3 (Histone deacetylase): enables, ISS

vinculin binding (molecular function, GO:0017166)
- actn1: enables, ISS
